Gene set: rasal2
Organism: Homo sapiens
Source: Harmonizome dataset GeneRIF Biological Term Annotations
Set type: biological term
Association: gene-biological term associations from literature-supported statements describing functions of genes
Measurement: association by literature curation
RAS protein activator like 2. This gene encodes a protein that contains the GAP-related domain (GRD), a characteristic domain of GTPase-activating proteins (GAPs). GAPs function as activators of Ras superfamily of small GTPases. The protein encoded by this gene is able to complement the defective RasGAP function in a yeast system. Two alternatively spliced transcript variants of this gene encoding distinct isoforms have been reported. [provided by RefSeq, Jul 2008] (NCBI Entrez Gene Database, 9462)

Genes (2):
- RASAL2 (RAS protein activator like 2)
- ECT2 (epithelial cell transforming 2)
